Transcription factor: TSHZ3 (teashirt zinc finger homeobox 3)
Species: Homo sapiens
Database: ChEA3 tissue library, heart
Content: genes co-expressed with the factor in samples of this tissue

Co-expressed genes (300):
GALNT10, MRC2, LOXL1, SPARC, PDLIM2, RUNX1, COL1A2, SNX33, SEC24D, TPST1, PLBD2, EXT2, CERCAM, MAN2B2, RP11-686D22.3, SLC2A10, ALDH1L2, PKD2, EHD2, SPOCK1, NDST1, RECK, TIMP2, LTBP2, C11orf24,
EDIL3, NNMT, DNAI3, ITGB5, SLC25A43, LAMP1, GBA1, PLPPR2, TRAM2, LIMA1, TCTN3, LRP10, PXDC1, ARF4, CREB3L1, SLC35C1, GLIS3, SHISAL1, IKBIP, ANXA5, CALD1, ADAM12, SEC61A1, P4HB, MMP14,
ANO10, STIMATE, PXDN, DNASE2, PPP1R18, BTBD19, VASN, BACE1, MICAL1, RUSC2, SLC35B3, RP11-295K3.1, PLK3, HHIPL1, ERGIC1, MEGF6, GOLGA5, RAB11FIP5, RCN3, RRBP1, APMAP, CCDC80, SLC9D1, PRKCA, SLC39A6,
ACTN4, TOR1B, MPZL1, LAMP2, IFITM10, PLXNA3, ANTXR1, CLSTN1, BACE2, PLOD1, NAGLU, MXRA8, RP11-686D22.7, TMEM130, FN1, KIF3B, COL4A1, MMP2, ABCC1, GSDME, DCTD, EVA1A, CDC42EP1, DDR2, SCARB2,
SYNC, MFAP5, ATP10D, CTIF, RPN2, FCHSD1, TTC7A, ACTN1, PLOD3, MAN1B1, CNN3, GPX8, VOPP1, PIGV, DUSP14, COL1A1, TOR1A, GTF2H1, EVC, MTX1LP, CYB561D1, DDAH1, TPBG, FAP, B4GALT1,
FAM114A1, ANXA2, COL4A4, GLT8D2, BGN, KRT7, CDH11, FANK1, ZFYVE1, SLC35B2, EDA2R, ITGBL1, COL8A1, IL10RB, UBE2Z, ACVR1, P4HA2, S100A11, ADCY7, GALNT2, SEMA4F, TMEM268, TMEM214, TWF1, NCSTN,
CBLN3, INHBA, TRPA1, PDIA5, SIDT2, NPR2, MARVELD1, QSOX1, PODNL1, TAGLN, DPP4, FKBP9, TBC1D20, MYO1D, TES, CSRP1, LOX, DNAAF8, UCHL1, FSTL1, MMP17, NDEL1, NAGPA, LTBR, POLH,
GALNS, THBS1, FKBP14, SCAMP4, SH3BGRL3, LGALS1, CALU, ANKIB1, ITGB1, TMED3, CNST, CLIP3, CALHM5, VAX2, LASP1, MUC1, PCDHGB5, SUMF2, MYDGF, ABC13-48559800H2.1, TBC1D9B, STT3A, ITGA11, SH3RF1, BTD,
DEGS1, MDGA1, COL4A2, CLMP, TNFRSF21, LRRC8E, TPM4, G6PD, CAP1, SERPINE2, C1orf198, NUMBL, KRT87P, STX2, KDELR3, CDK15, SLC22A23, GANAB, PCDHGA12, LOXL2, CD44, HSF2BP, DAP, HEG1, PNMA2,
CCIN, SUMF1, SEC31A, PAPSS2, FAS, CCN2, PIGG, SEPTIN11, ABHD4, TSSK5P, COMT, IRAK1, SHC1, CARS1, RPL29P19, CAPN2, EXT1, TMED9, DCBLD1, PI4K2A, CFAP300, PRAG1, SLC39A11, ARHGEF34P, EPS8L2,
OAT, AC234582.1, FBLN5, CNTNAP1, MYL12B, LIMK2, DEPDC7, STAT2, RP11-420L9.2, PHETA2, CTTN, GNG12, TMEM14A, ERLEC1, COPZ2, NLRP1, ALG1, STAT1, NMI, COL5A2, IDUA, SPATA9, ATP6AP2, BOK, FKBP10,
PRAF2, EFEMP2, ALDH1B1, NIBAN2, GGCX, ELOVL1, TNFAIP6, EDEM1, NECAP2, YIPF5, PML, TM9SF1, SEL1L3, ITGA5, SPRN, PDIA3, AMOTL2, SCARF2, CDKN2B, S100A3, COLGALT1, WNK4, GARS1, GLIPR1, TIGAR
